# protein transport: decreased

Organism: Saccharomyces cerevisiae S288C
Source: Saccharomyces Genome Database phenotype annotations

Delivery of proteins to specific locations.

Genes whose perturbation gives this phenotype (33):
- ARL1 (Arf family GTPase ARL1): null, classical genetics, nitrogen starvation | elevated temperature (37°C), partially defective translocation of GARP complex subunits Vps52p (and Vps53p) to the PAS during nit PMID:27462928
- BET1 (Bet1p): conditional, classical genetics PMID:3312234
- BET2 (Rab geranylgeranyltransferase BET2): conditional, classical genetics PMID:3312234
- BET3 (TRAPP complex core subunit BET3): conditional, classical genetics, elevated temperature (37°C), similar defect observed with alpha-factor and carboxypeptidase Y (CPY) PMID:8590804; conditional, classical genetics, elevated temperature (37°C), early (p1) and late (p2) Golgi forms of CPY accumulate after pulse labeling and followed by temperat PMID:11239471
- BET5 (TRAPP subunit BET5): conditional, classical genetics, elevated temperature (37°C), accumulation of p1CPY, a 67 kD ER modified precursor PMID:9611195; repressible, classical genetics, accumulation of p1CPY, a 67 kD ER modified precursor PMID:9611195
- CHS5 (Chs5p): null, classical genetics, strong defect in the transport of the chitin synthase, Chs3p, from the trans-Golgi network to the pl PMID:16498409
- CHS6 (Chs6p): null, classical genetics, strong defect in the transport of the chitin synthase, Chs3p, from the trans-Golgi network to the pl PMID:16498409
- COF1 (cofilin): conditional, classical genetics PMID:22553351
- DFM1 (Dfm1p): null, classical genetics, cycloheximide (150μg/ml), decrease in SRP-independent ER translocation of a fusion protein containing Pdi1p, the rapidly foldi PMID:26771486
- DOP1 (Dop1p): conditional, classical genetics, elevated temperature (30°C), Och1p is mislocalized from the cis-Golgi to the TGN, due to a defect in retrograde transport PMID:30981741; repressible, classical genetics, Och1p is mislocalized from the cis-Golgi to the TGN, due to a defect in retrograde transport PMID:30981741
- GPA1 (guanine nucleotide-binding protein subunit alpha): activation, classical genetics, defective recycling of plasma membrane proteins PMID:35080991; null, classical genetics, defective recycling of plasma membrane proteins PMID:35080991
- GPR1 (Gpr1p): null, classical genetics, defective recycling of plasma membrane proteins PMID:35080991
- HSV2 (phosphatidylinositol-3,5-bisphosphate binding protein HSV2): null, homozygous diploid, defect in the sorting of Pep12p with 80% mislocalized to the vacuole lumen, rather than endosomes an PMID:42135946; reduction of function, homozygous diploid, defect in the sorting of Pep12p with 80% mislocalized to the vacuole lumen, rather than endosomes an PMID:42135946
- KTR6 (putative mannosyltransferase): null, classical genetics, decrease in N-glycan size on Mnn4p, and accumulation of Mnn4p in the ER, indicating impaired exit of PMID:30842360
- PMR1 (Ca(2+)/Mn(2+)-transporting P-type ATPase PMR1): null, classical genetics PMID:22553351
- RAS2 (Ras family GTPase RAS2): null, classical genetics, defective recycling of plasma membrane proteins PMID:35080991
- REG1 (protein phosphatase regulator REG1): null, classical genetics, defective recycling of plasma membrane proteins PMID:35080991
- SCR1 (ncRNA): null, classical genetics, ER translocation defect; unglycosylated DPAP-B precursor accumulates; smaller defects observed with  PMID:1655273
- SEC12 (Sar family guanine nucleotide exchange factor SEC12): conditional, classical genetics, elevated temperature (33°C), transport of CPY from the ER to the Golgi, and from the Golgi to the vacuole is defective PMID:32958726
- SEC61 (translocon subunit SEC61): conditional, classical genetics, permissive temperature (30°C), ER translocation defect; increased accumulation of the Kar2p signal sequence containing cytoplasmic  PMID:9303298; conditional, classical genetics, permissive temperature (30°C), ER translocation defect; accumulates unprocessed prepro-alpha-factor (ppαf), the cytoplasmic precurs PMID:9303298; conditional, classical genetics, permissive temperature (30°C), ER translocation defect; accumulation of the CPY signal sequence containing pre-processed form (prep PMID:9303298; 9 more
- SEC62 (Sec63 complex subunit SEC62): conditional, classical genetics, elevated temperature (37°C), ER translocation defect; unglycosylated Kex2p precursor accumulates with corresponding reduction in  PMID:1550957
- SEC65 (RNA-binding signal recognition particle subunit SEC65): conditional, classical genetics, elevated temperature (37°C), ER translocation defect; majority of dipeptidylaminopeptidase B is present in the unglycosylated pre PMID:1550957; conditional, classical genetics, elevated temperature (37°C), soluble secretory protein translocation defect; majority of unglycosylated prepro-α-factor with litt PMID:1550957
- SRP54 (RNA-binding signal recognition particle subunit SRP54): repressible, classical genetics, ER translocation defect; accumulation of unglycosylated DPAP-B precursor; smaller defect observed wi PMID:1655273; repressible, classical genetics, decreased rate of ER to Golgi transport, as the quantity of the glycosylated p2 form of CPY is reduc PMID:1655273
- STE24 (zinc metalloprotease): null, classical genetics, decrease in SRP-independent ER translocation of a fusion protein containing Pdi1p, the rapidly foldi PMID:26771486; null, classical genetics, decrease in SRP-independent ER translocation of a fusion protein containing Gas1 fused to stably fol PMID:26771486
- SVP26 (Svp26p): null, classical genetics, decrease in N-glycan size on Mnn4p, and accumulation of Mnn4p in the ER, indicating impaired exit of PMID:30842360
- TIP20 (Tip20p): conditional, classical genetics, nitrogen starvation | elevated temperature (37°C), partial block in transport of Atg8p to the pre-autophagosomal structure at high temperature during a PMID:30837368
- TRS130 (transport protein particle complex II subunit TRS130): conditional, classical genetics, elevated temperature (37°C), accumulation of p1' and p2 Golgi forms with some mature CPY PMID:11239471; conditional, classical genetics, elevated temperature (37°C), accumulates some p1 form, a smear between p1 and p2 forms, and small amounts of mature CPY PMID:16314430
- VPS13 (membrane morphogenesis protein VPS13): null, classical genetics PMID:9314526
- VPS15 (ubiquitin-binding serine/threonine protein kinase VPS15): null, classical genetics, defective recycling of plasma membrane proteins PMID:35080991
- VPS34 (phosphatidylinositol 3-kinase VPS34): activation, classical genetics, defective recycling of plasma membrane proteins PMID:35080991; null, classical genetics, defective recycling of plasma membrane proteins PMID:35080991
- VPS53 (Vps53p): reduction of function, classical genetics, decreased endosome-to-Golgi transport PMID:26357016
- YOP1 (Yop1p): overexpression, classical genetics, accumulation of core-glycosylated, ER form of carboxypeptidase Y, indicative of an early block in ex PMID:11278413
- YPT6 (Rab family GTPase YPT6): null, classical genetics, nitrogen starvation | elevated temperature (37°C), partially defective translocation of GARP complex subunits Vps52p (and Vps53p) to the PAS during nit PMID:27462928
